Compound: MMV006087
Species: Homo sapiens
Database: Probes & Drugs

Targets (5):
- HSD17B10 (hydroxysteroid 17-beta dehydrogenase 10): biochemical pActivity 4.5
- HTT (huntingtin): biochemical pActivity 5.25
- KDM4E (lysine demethylase 4E): biochemical pActivity 4.55
- LEF: biochemical pActivity 4.8
- LMNA (lamin A/C): biochemical pActivity 5.15
